adult antennal lobe projection neuron VA6 adPN
Drosophila melanogaster, Alliance of Genome Resources curated wild-type expression

Adult uniglomerular antennal lobe projection neuron from the ad neuroblast lineage with dendrites that mainly innervate antennal lobe glomerulus VA6. It is born during the eighth division of the neuroblast ALad1 during embryogenesis (Yu et al., 2010). The axons of these neurons innervate a small area at the ventroposterior edge of the lateral horn. There is one of these per hemisphere, it fasciculates with the medial antennal lobe tract and it is cholinergic (Bates et al., 2020).

Identifier: FBbt:00007447
Synonyms: iACT (VA6); mALT (VA6); mAPT (VA6); VA6 adPN; VA6_adPN
Parent terms: is a persistent antennal lobe projection neuron; is a adult olfactory projection neuron; is a antennal lobe projection neuron to mushroom body; is a adult antennal lobe projection neuron to lateral horn; is a adult cholinergic neuron; is a adult uniglomerular antennal lobe projection neuron adPN

Genes expressed here (1):
- acj6 (abnormal chemosensory jump 6): (adult stage, in situ reporter) PMID:20808769
